GO term: cyclin L-CDK11 complex
Species: Canis lupus familiaris
Database: Gene Ontology annotations
Description: A protein complex consisting of cyclin L and cyclin-dependent kinase 11 (CDK11). Cyclins are characterized by periodicity in protein abundance throughout the cell cycle. Cyclin-dependent kinases represent a family of serine/threonine protein kinases that become active upon binding to a cyclin regulatory partner.
Identifier: GO:0180038
Synonyms: Cdk11-Cyclin L complex
Parent terms: is a cyclin-dependent protein kinase holoenzyme complex
Aspect: cellular component
Evidence codes: IEA electronic annotation

Genes annotated directly (2):
- CCNL1 (cyclin L1): part of, IEA
- CCNL2 (cyclin L2): part of, IEA
